Organism: Mus musculus
Source: miEAA, miRWalk GO mature

microRNAs (18):
- mmu-miR-324-3p
- mmu-miR-15a-5p
- mmu-miR-223-3p
- mmu-miR-34a-5p
- mmu-miR-18a-5p
- mmu-miR-136-5p
- mmu-miR-23b-3p
- mmu-miR-24-3p
- mmu-miR-145a-5p
- mmu-miR-140-5p
- mmu-miR-7b-5p
- mmu-miR-19b-3p
- mmu-miR-26a-5p
- mmu-miR-301b-3p
- mmu-miR-27b-3p
- mmu-miR-93-5p
- mmu-miR-122-5p
- mmu-miR-1a-3p

microRNA set: GO0000987 core promoter proximal region sequence specific dna binding
